GO term: regulation of postsynapse to nucleus signaling pathway
Species: Canis lupus familiaris
Database: Gene Ontology annotations
Description: Any process that modulates the frequency, rate or extent of postsynapse to nucleus signaling pathway.
Identifier: GO:1905539
Synonyms: regulation of postsynaptic signaling to nucleus
Parent terms: is a regulation of signal transduction
Regulates: regulates postsynapse to nucleus signaling pathway
Aspect: biological process
Evidence codes: IEA electronic annotation

Genes annotated directly (1):
- WNT3A (Wnt family member 3A): involved in, IEA
